Organism: Homo sapiens
Source: Harmonizome dataset GO Biological Process Annotations
Set type: biological process
Association: gene-biological process associations from curated gene annotations
Measurement: association by literature curation

Genes (8):
CCL19, CCL21, CCR7, CD74, NOD1, NOD2, SLC11A1, THBS1

Gene set: regulation of dendritic cell antigen processing and presentation
Any process that modulates the frequency, rate, or extent of dendritic cell antigen processing and presentation. (Gene Ontology, GO_0002604)
Link: http://amigo.geneontology.org/amigo/term/GO:0002604
